Organism: Rattus norvegicus
Source: Gene Ontology annotations
Aspect: molecular function
Evidence codes: IBA biological aspect of ancestor; IEA electronic annotation; IMP mutant phenotype; ISO sequence orthology; ISS sequence or structural similarity

Genes annotated directly (6):
- Mmgt1 (membrane magnesium transporter 1): enables, IEA; ISO
- Slc11a2 (solute carrier family 11 member 2): enables, IMP PMID:16091957; ISS; IBA; ISO
- Slc25a28 (solute carrier family 25 member 28): enables, IBA; ISO
- Slc25a37 (solute carrier family 25 member 37): enables, IBA; IEA; ISO
- Slc39a14 (solute carrier family 39 member 14): enables, IEA; ISO
- Slc40a1 (solute carrier family 40 member 1): enables, IEA; ISO

GO term: ferrous iron transmembrane transporter activity
Enables the transfer of ferrous iron (Fe(II) or Fe2+) ions from one side of a membrane to the other.
Identifier: GO:0015093
Parent terms: is a iron ion transmembrane transporter activity
